GO term: inactivation of paternal X chromosome by genomic imprinting
Species: Rattus norvegicus
Database: Gene Ontology annotations
Description: Compensating for the two-fold variation in X-chromosome:autosome ratios between sexes by a global inactivation of all, or most of, the genes on the paternal X-chromosome in the XX sex by genomic imprinting.
Identifier: GO:0060818
Parent terms: is a dosage compensation by inactivation of X chromosome; is a genomic imprinting
Aspect: biological process
Evidence codes: ISO sequence orthology

Genes annotated directly (2):
- Smchd1 (structural maintenance of chromosomes flexible hinge domain containing 1): acts upstream of or within, ISO
- Prdm14 (PR/SET domain 14): acts upstream of or within, ISO
